# CFPAC1 PANCREAS

Organism: Homo sapiens
Source: Enrichr library Cancer Cell Line Encyclopedia
Set type: genes highly expressed in a cancer cell line relative to other lines
Resource: https://portals.broadinstitute.org/ccle/home

Genes (73):
- ARHGAP26 (Rho GTPase activating protein 26)
- SLC6A14 (solute carrier family 6 member 14)
- TCN1 (transcobalamin 1)
- AQP5 (aquaporin 5)
- ANXA10 (annexin A10)
- GJB4 (gap junction protein beta 4)
- KLHDC7A (kelch domain containing 7A)
- TNFSF11 (TNF superfamily member 11)
- SFTA2 (surfactant associated 2)
- BAIAP3 (BAI1 associated protein 3)
- ATG16L1 (autophagy related 16 like 1)
- LOC90834
- PADI1 (peptidyl arginine deiminase 1)
- DEFB1 (defensin beta 1)
- CST1 (cystatin SN)
- GSDMC (gasdermin C)
- CYP3A5 (cytochrome P450 family 3 subfamily A member 5)
- B4GALT4 (beta-1,4-galactosyltransferase 4)
- LPCAT4 (lysophosphatidylcholine acyltransferase 4)
- LSAMP-AS1 (LSAMP antisense RNA 1)
- RND1 (Rho family GTPase 1)
- BATF2 (basic leucine zipper ATF-like transcription factor 2)
- C6orf15 (chromosome 6 open reading frame 15)
- CTAGE11P (CTAGE family member 11, pseudogene)
- CNGA1 (cyclic nucleotide gated channel subunit alpha 1)
- SLC5A3 (solute carrier family 5 member 3)
- APOL2 (apolipoprotein L2)
- NPFFR1 (neuropeptide FF receptor 1)
- CST2 (cystatin SA)
- LRAT (lecithin retinol acyltransferase)
- MUC5AC (mucin 5AC, oligomeric mucus/gel-forming)
- KRT86 (keratin 86)
- CST4 (cystatin S)
- TCP11L2 (t-complex 11 like 2)
- IRAK3 (interleukin 1 receptor associated kinase 3)
- GABRP (gamma-aminobutyric acid type A receptor subunit pi)
- AGTR1 (angiotensin II receptor type 1)
- SLC30A2 (solute carrier family 30 member 2)
- B3GALT5-AS1 (B3GALT5 antisense RNA 1)
- IFNA6 (interferon alpha 6)
- ADAMTSL3 (ADAMTS like 3)
- ADAM28 (ADAM metallopeptidase domain 28)
- MIA2 (MIA SH3 domain ER export factor 2)
- LOC100505875
- AADAC (arylacetamide deacetylase)
- MMEL1 (membrane metalloendopeptidase like 1)
- ADCY4 (adenylate cyclase 4)
- LMNTD1 (lamin tail domain containing 1)
- CLTRN (collectrin, amino acid transport regulator)
- ADAM8 (ADAM metallopeptidase domain 8)
- LOC100506003
- ZNF341 (zinc finger protein 341)
- LOC283392
- UBD (ubiquitin like modifier D)
- DUOXA2 (dual oxidase maturation factor 2)
- VNN1 (vanin 1)
- CXCL6 (C-X-C motif chemokine ligand 6)
- PSORS1C1 (psoriasis susceptibility 1 candidate 1)
- LOC100505838
- MMP7 (matrix metallopeptidase 7)
- SLC13A5 (solute carrier family 13 member 5)
- B3GNT7 (UDP-GlcNAc:betaGal beta-1,3-N-acetylglucosaminyltransferase 7)
- LOC645431
- GREB1L (GREB1 like retinoic acid receptor coactivator)
- TM4SF4 (transmembrane 4 L six family member 4)
- SYCE3 (synaptonemal complex central element protein 3)
- DTX2 (deltex E3 ubiquitin ligase 2)
- MUC4 (mucin 4, cell surface associated)
- PRSS1 (serine protease 1)
- ADH1C (alcohol dehydrogenase 1C (class I), gamma polypeptide)
- DRC12 (dynein regulatory complex subunit 12 homolog)
- ZNF334 (zinc finger protein 334)
- DHRS9 (dehydrogenase/reductase 9)
